Epileptic encephalopathy with global cerebral demyelination ORPHA:353217
Homo sapiens, Enrichr library Orphanet Augmented 2021

Set type: genes associated with a disease
Resource: http://www.orphadata.org/

Genes (101):
- AASDHPPT (aminoadipate-semialdehyde dehydrogenase-phosphopantetheinyl transferase)
- AGL (amylo-alpha-1,6-glucosidase and 4-alpha-glucanotransferase)
- AKAP11 (A-kinase anchoring protein 11)
- ALKBH8 (alkB homolog 8, tRNA methyltransferase)
- AP3M2 (adaptor related protein complex 3 subunit mu 2)
- ARL6 (ARF like GTPase 6)
- ATAD1 (ATPase family AAA domain containing 1)
- BBS2 (Bardet-Biedl syndrome 2)
- BBS7 (Bardet-Biedl syndrome 7)
- BTBD1 (BTB domain containing 1)
- CACNB1 (calcium voltage-gated channel auxiliary subunit beta 1)
- CASD1 (CAS1 domain sialic acid O acetyltransferase 1)
- CIPC (CLOCK interacting pacemaker)
- CKMT2 (creatine kinase, mitochondrial 2)
- CLASP2 (cytoplasmic linker associated protein 2)
- COPS8 (COP9 signalosome subunit 8)
- CORO6 (coronin 6)
- DDHD2 (DDHD domain containing 2)
- DDX24 (DEAD-box helicase 24)
- DLAT (dihydrolipoamide S-acetyltransferase)
- DNM1L (dynamin 1L)
- DPP8 (dipeptidyl peptidase 8)
- DPY19L2 (dpy-19 like 2)
- EFCAB7 (EF-hand calcium binding domain 7)
- EIF3EP1 (EIF3E pseudogene 1)
- ELP1 (elongator acetyltransferase complex subunit 1)
- EPM2A (EPM2A glucan phosphatase, laforin)
- FAHD2B (fumarylacetoacetate hydrolase domain containing 2B)
- FAN1 (FANCD2 and FANCI associated nuclease 1)
- FASTKD1 (FASTK mitochondrial RNA regulator 1)
- FASTKD2 (FASTK mitochondrial RNA regulator 2)
- GFM1 (G elongation factor mitochondrial 1)
- GNPDA2 (glucosamine-6-phosphate deaminase 2)
- GPD1L (glycerol-3-phosphate dehydrogenase 1 like)
- HHATL (hedgehog acyltransferase like)
- HSF2 (heat shock transcription factor 2)
- IDH3A (isocitrate dehydrogenase (NAD(+)) 3 catalytic subunit alpha)
- KCNIP4 (potassium voltage-gated channel interacting protein 4)
- KCNQ5 (potassium voltage-gated channel subfamily Q member 5)
- KIFAP3 (kinesin associated protein 3)
- KLHL41 (kelch like family member 41)
- LANCL1 (LanC like glutathione S-transferase 1)
- LMBRD2 (LMBR1 domain containing 2)
- LRRC39 (leucine rich repeat containing 39)
- MDH1 (malate dehydrogenase 1)
- MRPL35 (mitochondrial ribosomal protein L35)
- MSANTD4 (Myb/SANT DNA binding domain containing 4 with coiled-coils)
- MYOT (myotilin)
- NDRG3 (NDRG family member 3)
- NDUFA10 (NADH:ubiquinone oxidoreductase subunit A10)
- NDUFS1 (NADH:ubiquinone oxidoreductase core subunit S1)
- NIPSNAP2 (nipsnap homolog 2)
- NSF (N-ethylmaleimide sensitive factor, vesicle fusing ATPase)
- NT5C1A (5'-nucleotidase, cytosolic IA)
- NUDCD3 (NudC domain containing 3)
- OSGEPL1 (O-sialoglycoprotein endopeptidase like 1)
- OXCT1 (3-oxoacid CoA-transferase 1)
- PAFAH1B1 (platelet activating factor acetylhydrolase 1b regulatory subunit 1)
- PFKM (phosphofructokinase, muscle)
- PIP4K2B (phosphatidylinositol-5-phosphate 4-kinase type 2 beta)
- PPP3CB (protein phosphatase 3 catalytic subunit beta)
- PREPL (prolyl endopeptidase like)
- PTPDC1 (protein tyrosine phosphatase domain containing 1)
- RAB3GAP1 (RAB3 GTPase activating protein catalytic subunit 1)
- RAB9B (RAB9B, member RAS oncogene family)
- RABEP1 (rabaptin, RAB GTPase binding effector protein 1)
- RANBP6 (RAN binding protein 6)
- REV1 (REV1 DNA directed polymerase)
- RHOT1 (ras homolog family member T1)
- RPSAP41 (ribosomal protein SA pseudogene 41)
- SACS (sacsin molecular chaperone)
- SKIC3 (SKI3 subunit of superkiller complex)
- SLC25A12 (solute carrier family 25 member 12)
- SLC25A36 (solute carrier family 25 member 36)
- SLC25A4 (solute carrier family 25 member 4)
- SLC25A46 (solute carrier family 25 member 46)
- SLC9A6 (solute carrier family 9 member A6)
- SUCLA2 (succinate-CoA ligase ADP-forming subunit beta)
- TBC1D19 (TBC1 domain family member 19)
- TMEM237 (transmembrane protein 237)
- TP53BP1 (tumor protein p53 binding protein 1)
- TRIM32 (tripartite motif containing 32)
- TTBK2 (tau tubulin kinase 2)
- TTC21B (tetratricopeptide repeat domain 21B)
- UBR3 (ubiquitin protein ligase E3 component n-recognin 3)
- UFSP2 (UFM1 specific peptidase 2)
- UQCRC2 (ubiquinol-cytochrome c reductase core protein 2)
- USP13 (ubiquitin specific peptidase 13)
- VPS45 (vacuolar protein sorting 45 homolog)
- VPS50 (VPS50 subunit of EARP/GARPII complex)
- WDR47 (WD repeat domain 47)
- XPO4 (exportin 4)
- ZNF106 (zinc finger protein 106)
- ZNF132 (zinc finger protein 132)
- ZNF248 (zinc finger protein 248)
- ZNF25 (zinc finger protein 25)
- ZNF41 (zinc finger protein 41)
- ZNF436 (zinc finger protein 436)
- ZNF510 (zinc finger protein 510)
- ZNF658 (zinc finger protein 658)
- ZSCAN26 (zinc finger and SCAN domain containing 26)
